# YBX2 (Y-box binding protein 2)

Organism: Homo sapiens
Source: ChEA3, ARCHS4 co-expression library
Content: the 300 genes whose expression follows the factor's most closely across public RNA-seq samples

Co-expressed genes (300):
GK2, SPATA8, ANKRD7, PHF7, HDGFL1, BOD1L2, TKTL2, TCP11, PGK2, UBQLN3, PRM2, IRGC, ADAM30, TPD52L3, H2AC1, TSACC, IZUMO4, MROH2B, CMTM2, H1-6, ADAD1, TUBA3C, TUBA3D, ACTRT2, RIMBP3,
ROPN1B, ACTL7A, PDHA2, KIF2B, TUBA3E, H2BC1, SHCBP1L, ACTL9, CCER1, ODF1, CIMIP4, RBMXL2, HMGB4, PIWIL1, SPATA31F1, WDR87, ROPN1, CCDC136, LRWD1, AKAP4, ACTL7B, H2BC2P, CST9L, CETN1, CCIN,
CAPZA3, ODF2, AKAP1, SPATA19, PRM1, CABYR, TEX38, SNX33P1, SPPL2C, H1-7, GOLGA8F, ACSBG2, TSSK1B, PCSK4, MARCHF10, LDHC, TPTE, TNP1, ACR, NUP210L, HSF5, TSSK2, TPPP2, NHSL3, DKKL1,
STPG3, CLPB, ALMS1, AKAP3, SLCO6A1, TJP3, RAB11FIP5, SSMEM1, FAM187B, PAPOLB, PPP3R2, CCDC54, FSCB, CATSPERZ, PRRC2A, PLCB3, LSR, GARIN1B, SMCP, CLDN3, MAST2, ESRP2, BPIFA3, ARHGEF16, ROPN1L,
RNF151, AGBL5, CCDC70, TDRD10, FNDC8, DNAJB8, UBL4B, SEPTIN12, LYZL2, ANKRD26P1, GARIN5B, NT5C1B-RDH14, OPLAH, CCDC185, RBBP8NL, TRIM42, ESRP1, SMKR1, LDHAL6B, SACK1H, ZNRF4, TDRD5, CCDC110, PCYT2, PHGR1,
CCDC62, STARD10, NACC1, CLDN7, EPS8L3, BRDT, BAG6, CCDC63, H3-4, LGALS4, ST14, CDX1, GGN, HSD11B2, GARIN4, CGN, ELMO3, LLGL2, MYH14, CBY2, AP2A1, CACNA1H, SAXO1, TMEM54, CT62,
SPATA3, GARIN3, PRR36, REEP6, TSKS, CALR3, SPATA22, PRR15, CDC42BPG, LRTM3, MISP, CDH1, TMEM63B, CCDC196, GNA11, CARM1, GTF2A1L, TCP10L, ARHGAP35, CABS1, FBRS, PRR15L, FOXO6, MTA1, TXNDC2,
TRIM28, PRR30, SPATA31F2P, FAM186B, FBXO39, INTS1, CAMSAP3, NHERF4, HNRNPAB, ATXN2L, TSSK6, SORBS3, CUL3, SPACA1, STAG3, SUN5, SLC2A4RG, PLAAT5, USP32, RGS22, TRAF7, GOLGA6D, WDR62, NRARP, VN1R32P,
SOX30, DUSP15, LELP1, TEAD2, FKBP4, ENTPD8, CIMAP1D, SMARCD2, PTPRF, ETNK2, GPR137, BCL9L, REXO1, PPM1G, CEP170B, DNAH17, GPA33, EIF4G1, SPATA31E1, PROCA1, GOLGA6L7, HOMER2P2, LSM14B, TPRN, GOLGA6L2,
GARIN6, HNRNPL, ZNF646, CATSPERT, BIRC8, GSE1, EPS8L2, BAIAP2L2, MS4A14, ADAM6, DAZAP1, PAK4, CLUH, POM121L9P, SCRIB, HSPB1, SRRM5, SPATA31D5P, CCDC42, ZCCHC14, SLC25A10, ZC3H18, SYCP2, TUBB8B, TBC1D3B,
PPDPF, SSH3, ZPBP, SPZ1, CCDC188, HNRNPUL1, ESPN, KRT8, CPSF1, MGAT4D, AKT1, SMG7, OR2H1, PRR12, SIGLECL1, TCP10L3, MMP15, PTPA, CDHR5, HSPA1L, GOLGA6L22, BMP15, KDM5B, BICDL2, PADI6,
UBQLNL, TBC1D28, NLRP13, AMN, HSF2BP, TEKT5, PTMS, EPHB4, CDC42BPB, SPATA31D1, PLCZ1, HDGF, SLC9A3, SPMAP2, IGSF9, EPCAM, TTLL6, MEX3D, ANO9, PELP1, GOLGA6B, MYO1A, NLRP4, RCC2, PCDH1
